Organism: Homo sapiens
Source: miEAA, miRTarBase mature

microRNAs (142):
hsa-let-7c-5p, hsa-let-7g-5p, hsa-miR-6883-5p, hsa-miR-129-5p, hsa-miR-5003-3p, hsa-let-7b-5p, hsa-miR-3199, hsa-miR-4458, hsa-miR-548u, hsa-miR-8073, hsa-miR-18a-5p, hsa-miR-6755-5p, hsa-miR-6758-5p, hsa-miR-3927-5p, hsa-let-7i-5p, hsa-miR-26a-1-3p, hsa-let-7e-5p, hsa-miR-4500, hsa-miR-7152-5p, hsa-miR-4279, hsa-miR-619-3p, hsa-miR-615-3p, hsa-miR-5694, hsa-miR-3121-3p, hsa-miR-570-3p,
hsa-miR-6888-5p, hsa-miR-5693, hsa-miR-335-3p, hsa-miR-125b-2-3p, hsa-miR-6779-5p, hsa-miR-1273h-5p, hsa-miR-3135b, hsa-miR-3160-5p, hsa-miR-3156-5p, hsa-miR-513a-3p, hsa-let-7d-5p, hsa-let-7a-5p, hsa-miR-34c-5p, hsa-miR-3617-5p, hsa-miR-887-5p, hsa-miR-197-5p, hsa-miR-548au-3p, hsa-miR-6884-5p, hsa-miR-3132, hsa-miR-3652, hsa-miR-18b-5p, hsa-miR-5196-3p, hsa-miR-26a-2-3p, hsa-miR-4795-3p, hsa-miR-641,
hsa-miR-4425, hsa-miR-513b-5p, hsa-miR-4430, hsa-miR-98-5p, hsa-miR-302b-5p, hsa-miR-548n, hsa-miR-6876-5p, hsa-miR-6799-5p, hsa-miR-3074-5p, hsa-miR-3689c, hsa-miR-1343-3p, hsa-miR-4722-3p, hsa-miR-122-5p, hsa-miR-665, hsa-miR-548l, hsa-miR-143-5p, hsa-miR-6856-5p, hsa-miR-500b-3p, hsa-miR-4634, hsa-miR-939-3p, hsa-miR-302d-5p, hsa-miR-4478, hsa-let-7f-5p, hsa-miR-6871-5p, hsa-miR-6783-3p,
hsa-miR-30c-2-3p, hsa-miR-6879-3p, hsa-miR-150-5p, hsa-miR-3689b-3p, hsa-miR-21-5p, hsa-miR-485-5p, hsa-miR-3689a-3p, hsa-miR-2355-5p, hsa-miR-3929, hsa-miR-23b-5p, hsa-miR-8055, hsa-miR-6778-3p, hsa-miR-3679-3p, hsa-miR-449b-5p, hsa-miR-449a, hsa-miR-365b-5p, hsa-miR-6747-3p, hsa-miR-6499-3p, hsa-miR-221-5p, hsa-miR-6868-5p, hsa-miR-4476, hsa-miR-504-3p, hsa-miR-1281, hsa-miR-30b-3p, hsa-miR-1200,
hsa-miR-7162-3p, hsa-miR-378a-5p, hsa-miR-548ad-3p, hsa-miR-149-5p, hsa-miR-6829-3p, hsa-miR-23a-5p, hsa-miR-660-3p, hsa-miR-6749-3p, hsa-miR-34b-3p, hsa-miR-539-5p, hsa-miR-452-3p, hsa-miR-6882-5p, hsa-miR-5698, hsa-miR-4735-3p, hsa-miR-4728-5p, hsa-miR-7851-3p, hsa-miR-365a-5p, hsa-miR-7106-5p, hsa-miR-7161-5p, hsa-miR-222-5p, hsa-miR-1976, hsa-miR-1278, hsa-miR-6791-3p, hsa-miR-4315, hsa-miR-202-3p,
hsa-miR-4286, hsa-miR-6785-5p, hsa-miR-6852-5p, hsa-miR-3606-3p, hsa-miR-513c-3p, hsa-miR-30c-1-3p, hsa-miR-149-3p, hsa-miR-8052, hsa-miR-610, hsa-miR-6727-3p, hsa-miR-6742-3p, hsa-miR-6788-5p, hsa-miR-34a-5p, hsa-miR-6780a-5p, hsa-miR-4650-3p, hsa-miR-7160-5p, hsa-miR-3976

microRNA set: SAR1A
